# abnormal placenta weight

Organism: Mus musculus
Source: Mouse Genome Informatics, Mammalian Phenotype annotations of single-gene genotypes

any change in the weight of the organ of metabolic interchange between fetus and mother

Genes whose perturbation gives this phenotype (1):
- Minute (minute imprinted gene in the Igf2 region): Minute/Minute<+> PMID:11001929

Further genes annotated to more specific terms (41):
- Phlda2 (pleckstrin homology like domain, family A, member 2)
- Meg3 (maternally expressed 3)
- Igf2r (insulin-like growth factor 2 receptor)
- Rtl1 (retrotransposon Gaglike 1)
- Ghr (growth hormone receptor)
- Mir127 (microRNA 127)
- Nrk (Nik related kinase)
- Gjb5 (gap junction protein, beta 5)
- Igf2bp1 (insulin-like growth factor 2 mRNA binding protein 1)
- Celf1 (CUGBP, Elav-like family member 1)
- Syde1 (synapse defective 1, Rho GTPase, homolog 1 (C. elegans))
- Utf1 (undifferentiated embryonic cell transcription factor 1)
- Grb10 (growth factor receptor bound protein 10)
- Ada (adenosine deaminase)
- Fos (Fos proto-oncogene, AP-1 transcription factor subunit)
- Gpc3 (glypican 3)
- Fbxw8 (F-box and WD-40 domain protein 8)
- Hdac8 (histone deacetylase 8)
- H19 (H19, imprinted maternally expressed transcript)
- Esx1 (extraembryonic, spermatogenesis, homeobox 1)
- Ptp4a2 (protein tyrosine phosphatase 4a2)
- Igf2 (insulin-like growth factor 2)
- Slc52a3 (solute carrier protein family 52, member 3)
- Plac1 (placental specific protein 1)
- Adm (adrenomedullin)
- Raf1 (Raf1 proto-oncogene, serine/threonine kinase)
- Mest (mesoderm specific transcript)
- Plk2 (polo like kinase 2)
- Akt1 (Akt serine/threonine kinase 1)
- Slc38a4 (solute carrier family 38, member 4)
- Nipbl (NIPBL cohesin loading factor)
- Llgl2 (LLGL2 scribble cell polarity complex component)
- Pon3 (paraoxonase 3)
- Alkbh1 (alkB homolog 1, histone H2A dioxygenase)
- Ssr3 (signal sequence receptor, gamma)
- Pgf (placental growth factor)
- Rgcc (regulator of cell cycle)
- Cdkn1c (cyclin dependent kinase inhibitor 1C)
- Wbp11 (WW domain binding protein 11)
- Prl7d1 (prolactin family 7, subfamily d, member 1)
- Cbs (cystathionine beta-synthase)

Identifier: MP:0004257
Parent terms: is a abnormal placenta size
Child terms with annotated genes: increased placenta weight (15); decreased placenta weight (31)
